Bcl-2 family protein complex
Gallus gallus, Gene Ontology annotations

A protein complex that consists of members of the Bcl-2 family of anti- and proapoptotic regulators. Bcl-2 proteins respond to cues from various forms of intracellular stress, such as DNA damage or cytokine deprivation, and interact with opposing family members to determine whether or not the caspase proteolytic cascade should be unleashed.

Identifier: GO:0097136
Parent terms: is a protein-containing complex
Child terms with annotated genes: BAD-BCL-2 complex (1); BAK complex (1); BCL-2 complex (1)
Aspect: cellular component
Evidence codes: IEA electronic annotation

Genes annotated directly (3):
- BCL2L1 (BCL2 like 1): part of, IEA
- MCL1 (MCL1 apoptosis regulator, BCL2 family member): part of, IEA
- BAK1 (BCL2 antagonist/killer 1): part of, IEA

Further genes annotated to more specific terms (1):
BCL2
